Gene set: TG(20:4(5Z,8Z,11Z,14Z)/22:0/20:4(5Z,8Z,11Z,14Z))
Species: Homo sapiens
Database: Harmonizome dataset HMDB Metabolites of Enzymes
Link: http://www.hmdb.ca/metabolites/HMDB54067
Set type: metabolite
Association: protein-metabolite associations by manual literature curation
Measurement: association by literature curation

Genes (34):
- APOA1 (apolipoprotein A1)
- APOA4 (apolipoprotein A4)
- APOA5 (apolipoprotein A5)
- APOB (apolipoprotein B)
- APOC3 (apolipoprotein C3)
- APOE (apolipoprotein E)
- CD36 (CD36 molecule (CD36 blood group))
- CEL (carboxyl ester lipase)
- CES1 (carboxylesterase 1)
- CETP (cholesteryl ester transfer protein)
- CPT1A (carnitine palmitoyltransferase 1A)
- CPT1B (carnitine palmitoyltransferase 1B)
- CPT2 (carnitine palmitoyltransferase 2)
- DGAT1 (diacylglycerol O-acyltransferase 1)
- DGAT2 (diacylglycerol O-acyltransferase 2)
- LIPA (lipase A, lysosomal acid type)
- LIPC (lipase C, hepatic type)
- LIPE (lipase E, hormone sensitive type)
- LIPF (lipase F, gastric type)
- LIPG (lipase G, endothelial type)
- LPL (lipoprotein lipase)
- MGLL (monoglyceride lipase)
- MOGAT1 (monoacylglycerol O-acyltransferase 1)
- MOGAT2 (monoacylglycerol O-acyltransferase 2)
- MOGAT3 (monoacylglycerol O-acyltransferase 3)
- MTTP (microsomal triglyceride transfer protein)
- P4HB (prolyl 4-hydroxylase subunit beta)
- PLB1 (phospholipase B1)
- PNLIP (pancreatic lipase)
- PNLIPRP1 (pancreatic lipase related protein 1)
- PNLIPRP2 (pancreatic lipase related protein 2 (gene/pseudogene))
- PNPLA3 (patatin like domain 3, 1-acylglycerol-3-phosphate O-acyltransferase)
- PNPLA4 (patatin like domain 4, phospholipase and triacylglycerol lipase)
- SLC27A1 (solute carrier family 27 member 1)
